Organism: Homo sapiens
Source: ChEA3 tissue library, fibroblast
Content: genes co-expressed with the factor in samples of this tissue

Co-expressed genes (300):
ANKRD18CP, L1TD1, STRBP, CCM2L, ERVMER34-1, NASP, CRIPTO, TCF15, USP44, ASB12, CRIP3, ZNF204P, DLEU7, SINHCAF, TERF1, ESRP1, PIWIL2, N4BP2, HLA-DPB2, TICRR, EPPIN-WFDC6, RP11-272M24.2, NLN, C6orf118, MYCN,
RP1-13D10.2, FAM169A, SMARCC1, CLN8, FGF19, OR5H8, SEPHS1, SYT6, LIN28B, PSIP1, CLDN7, IGF2BP1, MAL2, RP11-393K19.1, INPP5F, DMKN, JPH1, PHF21B, GPATCH8, NKAIN1, CRYGD, OR2AT2P, TRIM71, VWDE, CAMKV,
RBM11, HHLA1, MTND2P30, RP11-151G12.2, JARID2, VASH2, BNIP3P1, SBK1, TRIM24, FGFR2, PTAR1, KDF1, KLKB1, ANKRD34B, CXADR, SLC7A3, JADE1, CXorf65, SALL4, HAUS6P2, OR52B6, RP11-166N6.1, HSD11B2, MRPS5, GRIP1,
ANKRD23, LIN28A, POLR3G, MAGEB3, USP7, KLHL23, ZNF774, PHC1, RP1-13D10.3, GABRP, RP11-131K17.1, AC007875.2, LRRN1, HLA-DOA, POU2F1, SLC26A9, PROM1, WDR49, RYR2, PIF1, TET1, AASS, NDST4, KLHL32, VRTN,
ADD2, AIF1L, EPCAM, SCG3, GABRB3, SETP11, RBM47, TAFA4, HBD, SEMA6A, CECR2, ACVR2B, NUDT10, TTC9, CTD-2014N11.1, SOX13, RCC2, BPTF, PNN, NR6A1, PAICS, FAR2P2, CCDC88C, NIPBL, CPO,
AFDN, HSPD1, PDE7A, OR5BH1P, GLDC, TMED5, C13orf42, CALB1, AP000362.1, PAICSP7, CHD7, FGFBP3, CRIP1P4, IGF2BP3, HTR7, ABHD12B, FNBP1L, HOOK1, RP11-91J3.1, TDRP, DEFB115, JMJD1C, CD160, PLEKHG4B, SSX7,
KDM1A, EPHX3, NMRK2, RP5-862P8.2, NKX1-2, SALL2, DUSP16, RP5-884C9.3, SCAMP1, ESPNP, F11R, PTPRZ1, MBTD1, ZNF580, IQGAP2, ANKRD20A11P, BUB1B, WNK3, ZIC2, RAB25, CBX2, HMGB3, RP5-1049N15.2, RESF1, RBPMS2,
WBP11, COBL, MAP7, VANGL2, DGKK, CRABP1, SYT2, ARID3B, AGPAT5, GVINP1, SEMG1, ACACA, RPL9P28, GRB10, PLCH1, LSM14A, EPB41L4B, GRID2, NUCLEOLIN, PPP1R11P2, RP11-428L21.2, PTPN6, PRKX, ANP32A, CHST4,
ZFP42, LRRC8B, MEX3A, RP11-257K9.8, TCEAL2, HNRNPA1, CGNL1, ZNF530, TAF4B, P2RY1, LRP8, SORL1, LRRC43, ITLN2, ILF3, HCN4, FHDC1, UCMA, GCNT2, PROKR1, NPM1, TUBB2B, ADGRG5, GPR19, CCND2,
PROSER1, KCNQ2, EPHA1, DENND1C, KRTCAP3, CBX1, CD24, IGDCC3, BEND4, NEK2, PHLPP1, GNG4, HSP90AB1, HESX1, ANAPC1, KIF21B, GABRQ, PAK1, STOX2, RNF44, BRWD3, UGT3A2, N4BP3, TMEM125, DCAF12L1,
NLGN4X, ESRP2, TC2N, NUP205, SULT4A1, DEPDC1B, TSTD1, AIF1, CNMD, DDX18, EP300, B4GALT6, DNAJC27, TCF7L1, ORC1, DAZL, CNOT1, KDM6A, SETD5, MDN1, XPO5, RIMS2, SUPT16H, FUBP1, DNMT3B,
PRSS45P, FABP6, SERBP1, LARP1, KCNK5, HNRNPA3, NANOG, RGR, MAPK4, RP11-255H23.2, MYSM1, ZNF423, TUNAR, AP1M2, STK26, CKMT1A, SEMA4D, FAM216B, DDX21, ADCY2, URB2, DSG2, CTCF, CDC25A, LCK

Transcription factor: ZNF202 (zinc finger protein 202)
